microRNA set: positive regulation of interleukin-8 production (GO:0032757)
Species: Homo sapiens
Database: miEAA, GO Annotations indirect mature

microRNAs (798):
hsa-miR-4433b-3p, hsa-miR-155-3p, hsa-miR-6813-3p, hsa-miR-29b-1-5p, hsa-miR-4701-5p, hsa-miR-548a-3p, hsa-miR-3662, hsa-miR-449b-3p, hsa-miR-4284, hsa-miR-20a-5p, hsa-miR-23a-5p, hsa-miR-495-3p, hsa-miR-378e, hsa-miR-191-3p, hsa-miR-3916, hsa-miR-1285-3p, hsa-miR-195-3p, hsa-miR-6762-3p, hsa-miR-16-2-3p, hsa-miR-486-3p, hsa-miR-383-3p, hsa-miR-4433a-3p, hsa-miR-224-3p, hsa-miR-6734-3p, hsa-miR-6805-3p,
hsa-miR-195-5p, hsa-miR-4719, hsa-miR-519b-3p, hsa-miR-98-5p, hsa-miR-365a-3p, hsa-miR-526b-5p, hsa-miR-423-3p, hsa-miR-766-3p, hsa-miR-8081, hsa-miR-155-5p, hsa-miR-612, hsa-miR-24-3p, hsa-miR-450b-5p, hsa-miR-100-5p, hsa-miR-297, hsa-miR-1225-3p, hsa-miR-1234-3p, hsa-miR-3163, hsa-miR-5197-5p, hsa-miR-6512-5p, hsa-miR-548h-3p, hsa-miR-544a, hsa-miR-4324, hsa-miR-190a-3p, hsa-miR-125b-5p,
hsa-miR-15a-5p, hsa-miR-1303, hsa-miR-575, hsa-miR-4747-5p, hsa-miR-3919, hsa-miR-4539, hsa-miR-6715b-3p, hsa-miR-130b-3p, hsa-miR-4715-3p, hsa-miR-6797-5p, hsa-miR-1827, hsa-miR-4740-3p, hsa-miR-522-3p, hsa-miR-3161, hsa-miR-363-3p, hsa-miR-5584-5p, hsa-miR-3145-5p, hsa-miR-6883-5p, hsa-miR-3674, hsa-miR-4460, hsa-miR-30c-1-3p, hsa-miR-4731-5p, hsa-miR-548am-3p, hsa-miR-4469, hsa-miR-548f-5p,
hsa-miR-5702, hsa-miR-618, hsa-miR-6734-5p, hsa-miR-6785-5p, hsa-miR-6736-3p, hsa-miR-506-5p, hsa-miR-2467-3p, hsa-miR-4646-5p, hsa-miR-2276-5p, hsa-miR-326, hsa-miR-6811-3p, hsa-miR-548e-3p, hsa-miR-591, hsa-miR-8082, hsa-miR-4423-5p, hsa-miR-1915-3p, hsa-miR-10a-5p, hsa-miR-141-5p, hsa-miR-5001-3p, hsa-miR-4538, hsa-miR-4485-5p, hsa-miR-6749-3p, hsa-miR-6858-3p, hsa-miR-449a, hsa-miR-6770-5p,
hsa-miR-204-3p, hsa-miR-148a-3p, hsa-miR-218-5p, hsa-miR-8087, hsa-miR-4780, hsa-miR-6799-5p, hsa-miR-520d-3p, hsa-miR-422a, hsa-miR-1913, hsa-miR-338-5p, hsa-miR-4476, hsa-miR-6780b-5p, hsa-miR-4676-5p, hsa-miR-1178-5p, hsa-miR-1248, hsa-miR-5581-3p, hsa-miR-4662a-5p, hsa-miR-148b-3p, hsa-miR-7110-3p, hsa-miR-5691, hsa-miR-4775, hsa-miR-4466, hsa-miR-520g-3p, hsa-miR-6873-3p, hsa-miR-181d-5p,
hsa-miR-9-5p, hsa-miR-99a-5p, hsa-miR-5581-5p, hsa-miR-449b-5p, hsa-miR-4279, hsa-miR-937-5p, hsa-miR-4695-5p, hsa-miR-6077, hsa-miR-6760-5p, hsa-miR-2114-3p, hsa-miR-527, hsa-miR-197-3p, hsa-miR-595, hsa-miR-6822-5p, hsa-miR-548ah-3p, hsa-miR-508-3p, hsa-miR-3977, hsa-miR-4772-3p, hsa-miR-6735-3p, hsa-miR-424-5p, hsa-miR-30d-5p, hsa-miR-6809-3p, hsa-miR-3154, hsa-miR-603, hsa-miR-3613-3p,
hsa-miR-125a-3p, hsa-miR-222-3p, hsa-miR-6868-3p, hsa-miR-3666, hsa-miR-372-3p, hsa-miR-451a, hsa-miR-6891-3p, hsa-miR-3689c, hsa-miR-93-5p, hsa-miR-4778-5p, hsa-miR-642b-5p, hsa-miR-4290, hsa-miR-6872-3p, hsa-miR-5193, hsa-miR-125a-5p, hsa-miR-154-5p, hsa-miR-1184, hsa-miR-3187-3p, hsa-miR-6859-5p, hsa-miR-3158-5p, hsa-miR-425-3p, hsa-miR-302d-3p, hsa-miR-186-5p, hsa-miR-3074-5p, hsa-miR-599,
hsa-miR-588, hsa-miR-7703, hsa-miR-1281, hsa-miR-212-3p, hsa-miR-507, hsa-miR-4804-3p, hsa-miR-887-3p, hsa-miR-34a-5p, hsa-miR-6878-5p, hsa-miR-520c-3p, hsa-miR-1250-3p, hsa-miR-6852-5p, hsa-miR-1292-5p, hsa-miR-5011-5p, hsa-miR-524-5p, hsa-miR-382-3p, hsa-miR-335-5p, hsa-miR-99b-3p, hsa-miR-6790-3p, hsa-let-7f-5p, hsa-miR-766-5p, hsa-miR-764, hsa-miR-6821-3p, hsa-miR-5586-3p, hsa-miR-135b-3p,
hsa-miR-1306-5p, hsa-miR-374c-3p, hsa-miR-940, hsa-miR-548av-3p, hsa-miR-4744, hsa-miR-1226-3p, hsa-miR-4749-5p, hsa-miR-4435, hsa-miR-4727-3p, hsa-miR-887-5p, hsa-miR-4691-3p, hsa-miR-6870-3p, hsa-miR-4743-5p, hsa-let-7g-5p, hsa-miR-744-5p, hsa-miR-6733-5p, hsa-miR-942-3p, hsa-miR-6815-5p, hsa-miR-30b-3p, hsa-let-7b-5p, hsa-miR-193b-5p, hsa-miR-570-3p, hsa-miR-512-3p, hsa-miR-7106-5p, hsa-miR-6745,
hsa-miR-3620-3p, hsa-miR-223-5p, hsa-miR-10b-3p, hsa-miR-4746-3p, hsa-miR-4695-3p, hsa-miR-378c, hsa-miR-7154-3p, hsa-miR-6783-5p, hsa-miR-532-5p, hsa-miR-1236-3p, hsa-miR-3659, hsa-miR-122-3p, hsa-miR-4673, hsa-miR-362-3p, hsa-miR-373-3p, hsa-miR-548e-5p, hsa-miR-520b-3p, hsa-miR-652-3p, hsa-miR-6720-5p, hsa-miR-124-3p, hsa-miR-324-5p, hsa-miR-22-3p, hsa-miR-3654, hsa-miR-106a-5p, hsa-miR-6875-3p,
hsa-miR-5189-5p, hsa-miR-6836-3p, hsa-miR-483-3p, hsa-miR-6789-3p, hsa-miR-3132, hsa-miR-1910-3p, hsa-miR-1183, hsa-miR-6499-3p, hsa-miR-548n, hsa-miR-7845-5p, hsa-miR-302b-3p, hsa-miR-3152-3p, hsa-miR-4255, hsa-miR-4725-3p, hsa-miR-186-3p, hsa-miR-498-5p, hsa-miR-670-3p, hsa-miR-208a-3p, hsa-miR-4682, hsa-miR-374c-5p, hsa-miR-6727-3p, hsa-miR-320c, hsa-miR-363-5p, hsa-miR-7847-3p, hsa-miR-6882-5p,
hsa-miR-586, hsa-miR-1261, hsa-miR-4436a, hsa-miR-3165, hsa-miR-4768-3p, hsa-miR-6511a-5p, hsa-miR-1296-5p, hsa-miR-7158-3p, hsa-miR-548j-3p, hsa-miR-196a-3p, hsa-let-7a-2-3p, hsa-miR-6825-5p, hsa-miR-6843-3p, hsa-miR-4422, hsa-miR-6778-3p, hsa-miR-642b-3p, hsa-miR-640, hsa-miR-3182, hsa-miR-2681-5p, hsa-miR-21-3p, hsa-miR-5681a, hsa-miR-3614-5p, hsa-miR-548aw, hsa-miR-519d-3p, hsa-miR-200a-3p,
hsa-miR-3185, hsa-miR-137-3p, hsa-miR-6741-3p, hsa-miR-3680-3p, hsa-miR-323a-3p, hsa-miR-1343-3p, hsa-miR-518a-5p, hsa-miR-5190, hsa-miR-548ar-3p, hsa-miR-490-3p, hsa-miR-329-3p, hsa-miR-15b-5p, hsa-miR-4275, hsa-miR-3184-5p, hsa-miR-3658, hsa-miR-6849-3p, hsa-miR-4684-5p, hsa-miR-1228-3p, hsa-miR-1273h-5p, hsa-miR-183-5p, hsa-miR-19b-3p, hsa-miR-6779-5p, hsa-miR-92a-3p, hsa-miR-367-5p, hsa-miR-6845-3p,
hsa-miR-548g-5p, hsa-miR-6512-3p, hsa-miR-891a-3p, hsa-miR-3177-5p, hsa-miR-4738-3p, hsa-miR-3199, hsa-miR-132-3p, hsa-miR-496, hsa-miR-5680, hsa-miR-3664-5p, hsa-miR-548f-3p, hsa-miR-4262, hsa-miR-8086, hsa-miR-1914-3p, hsa-miR-520d-5p, hsa-miR-499a-5p, hsa-miR-4495, hsa-miR-192-5p, hsa-miR-7151-3p, hsa-miR-4294, hsa-miR-34c-5p, hsa-miR-4297, hsa-miR-4300, hsa-miR-516b-3p, hsa-miR-4424,
hsa-miR-6867-5p, hsa-miR-3652, hsa-miR-4643, hsa-miR-5000-3p, hsa-miR-4798-5p, hsa-miR-193a-3p, hsa-miR-1179, hsa-miR-215-5p, hsa-miR-4270, hsa-miR-4453, hsa-miR-892c-5p, hsa-miR-6738-5p, hsa-miR-567, hsa-miR-4722-3p, hsa-miR-519d-5p, hsa-miR-1224-3p, hsa-miR-3690, hsa-miR-3124-3p, hsa-miR-4668-5p, hsa-miR-17-5p, hsa-miR-515-3p, hsa-miR-302c-3p, hsa-miR-211-5p, hsa-miR-1307-3p, hsa-miR-6514-3p,
hsa-miR-208b-3p, hsa-miR-7107-5p, hsa-miR-17-3p, hsa-miR-187-3p, hsa-miR-891b, hsa-miR-1468-3p, hsa-miR-5589-5p, hsa-miR-452-3p, hsa-miR-324-3p, hsa-miR-6732-3p, hsa-miR-4478, hsa-miR-5571-5p, hsa-miR-146b-5p, hsa-miR-501-5p, hsa-miR-486-5p, hsa-miR-6851-5p, hsa-miR-410-3p, hsa-miR-1911-3p, hsa-miR-4691-5p, hsa-miR-4707-3p, hsa-miR-4694-3p, hsa-miR-3155a, hsa-miR-548aq-3p, hsa-let-7c-5p, hsa-miR-1251-3p,
hsa-miR-1249-5p, hsa-miR-4254, hsa-miR-6848-3p, hsa-miR-4778-3p, hsa-miR-6865-3p, hsa-miR-4757-5p, hsa-miR-6860, hsa-miR-3922-5p, hsa-miR-6871-3p, hsa-miR-378a-5p, hsa-miR-1-3p, hsa-miR-18a-5p, hsa-miR-6802-3p, hsa-miR-6739-5p, hsa-miR-5690, hsa-miR-5194, hsa-miR-6788-3p, hsa-miR-1205, hsa-miR-33b-3p, hsa-miR-378h, hsa-miR-365b-3p, hsa-miR-4706, hsa-miR-6817-3p, hsa-miR-4742-5p, hsa-miR-4796-3p,
hsa-miR-574-5p, hsa-miR-660-3p, hsa-miR-548d-3p, hsa-miR-6744-3p, hsa-miR-548x-3p, hsa-miR-874-3p, hsa-miR-3174, hsa-miR-6840-3p, hsa-miR-6883-3p, hsa-miR-301b-3p, hsa-miR-214-5p, hsa-miR-149-3p, hsa-miR-642a-3p, hsa-miR-630, hsa-miR-5688, hsa-miR-4726-3p, hsa-miR-337-3p, hsa-miR-548aj-5p, hsa-miR-30c-5p, hsa-miR-6742-3p, hsa-miR-4516, hsa-miR-485-5p, hsa-miR-340-5p, hsa-miR-4786-5p, hsa-miR-330-5p,
hsa-miR-4728-5p, hsa-miR-648, hsa-miR-193b-3p, hsa-miR-6798-5p, hsa-miR-1178-3p, hsa-miR-4768-5p, hsa-miR-6072, hsa-miR-1181, hsa-miR-6866-5p, hsa-miR-1229-5p, hsa-miR-105-5p, hsa-miR-302e, hsa-miR-122-5p, hsa-miR-7977, hsa-miR-18a-3p, hsa-miR-6876-5p, hsa-miR-3689a-3p, hsa-miR-124-5p, hsa-miR-129-5p, hsa-miR-548az-3p, hsa-miR-519c-3p, hsa-miR-627-3p, hsa-miR-4680-5p, hsa-miR-7161-5p, hsa-miR-1233-3p,
hsa-let-7e-5p, hsa-miR-4793-5p, hsa-miR-548s, hsa-miR-1277-5p, hsa-miR-6837-5p, hsa-miR-6073, hsa-miR-3913-5p, hsa-miR-924, hsa-miR-500b-3p, hsa-miR-6792-3p, hsa-miR-3679-3p, hsa-miR-1182, hsa-miR-6764-5p, hsa-miR-3160-3p, hsa-miR-519a-3p, hsa-miR-7851-3p, hsa-miR-4733-3p, hsa-miR-5186, hsa-miR-548u, hsa-miR-557, hsa-miR-3157-5p, hsa-miR-450a-1-3p, hsa-miR-505-3p, hsa-miR-579-3p, hsa-miR-3149,
hsa-miR-6501-5p, hsa-miR-106a-3p, hsa-miR-4698, hsa-miR-138-5p, hsa-miR-19a-3p, hsa-miR-3689d, hsa-miR-6514-5p, hsa-miR-3122, hsa-miR-520h, hsa-miR-7515, hsa-miR-320b, hsa-miR-661, hsa-miR-4735-3p, hsa-miR-7152-5p, hsa-miR-26a-5p, hsa-miR-548g-3p, hsa-miR-6807-5p, hsa-miR-744-3p, hsa-miR-3187-5p, hsa-miR-101-5p, hsa-miR-7156-3p, hsa-miR-623, hsa-miR-544b, hsa-miR-676-5p, hsa-miR-135a-3p,
hsa-miR-7-5p, hsa-miR-500a-3p, hsa-miR-107, hsa-miR-212-5p, hsa-miR-4755-3p, hsa-miR-7113-5p, hsa-miR-7856-5p, hsa-miR-6894-3p, hsa-miR-4659a-3p, hsa-miR-5695, hsa-miR-6750-5p, hsa-miR-142-3p, hsa-miR-6783-3p, hsa-miR-302b-5p, hsa-miR-29b-3p, hsa-miR-6878-3p, hsa-miR-6871-5p, hsa-miR-2467-5p, hsa-miR-4709-5p, hsa-miR-6829-3p, hsa-miR-939-3p, hsa-miR-6086, hsa-miR-328-3p, hsa-miR-18b-5p, hsa-miR-526b-3p,
hsa-miR-7162-5p, hsa-miR-495-5p, hsa-miR-203a-3p, hsa-miR-6791-3p, hsa-miR-454-3p, hsa-miR-6780b-3p, hsa-miR-3929, hsa-miR-765, hsa-miR-181c-5p, hsa-miR-367-3p, hsa-miR-590-3p, hsa-miR-223-3p, hsa-miR-6787-3p, hsa-let-7a-5p, hsa-miR-2115-5p, hsa-miR-504-3p, hsa-miR-4271, hsa-miR-153-3p, hsa-miR-371b-3p, hsa-miR-26b-5p, hsa-miR-6884-5p, hsa-miR-302a-3p, hsa-miR-6515-3p, hsa-miR-92b-3p, hsa-miR-1304-5p,
hsa-miR-1289, hsa-miR-7158-5p, hsa-miR-548ah-5p, hsa-miR-548ac, hsa-miR-7162-3p, hsa-miR-548ae-3p, hsa-miR-5696, hsa-miR-5591-5p, hsa-miR-758-3p, hsa-miR-339-5p, hsa-miR-16-5p, hsa-miR-4777-3p, hsa-miR-3677-5p, hsa-miR-181b-5p, hsa-miR-3198, hsa-miR-4319, hsa-miR-1276, hsa-miR-8084, hsa-miR-675-5p, hsa-miR-7-1-3p, hsa-miR-149-5p, hsa-miR-8485, hsa-miR-1288-5p, hsa-miR-483-5p, hsa-miR-143-3p,
hsa-miR-541-5p, hsa-miR-4685-5p, hsa-miR-4720-3p, hsa-miR-561-5p, hsa-miR-5196-5p, hsa-miR-219a-1-3p, hsa-miR-4762-3p, hsa-miR-6809-5p, hsa-miR-150-5p, hsa-miR-520e-3p, hsa-miR-542-3p, hsa-miR-205-5p, hsa-miR-361-5p, hsa-miR-128-3p, hsa-miR-484, hsa-miR-516a-3p, hsa-miR-664b-3p, hsa-miR-204-5p, hsa-miR-920, hsa-miR-4645-3p, hsa-miR-378b, hsa-miR-365b-5p, hsa-miR-6726-5p, hsa-miR-31-5p, hsa-miR-3689b-3p,
hsa-miR-3194-3p, hsa-miR-545-3p, hsa-miR-4537, hsa-miR-1227-3p, hsa-miR-224-5p, hsa-miR-1237-3p, hsa-miR-411-5p, hsa-miR-6806-5p, hsa-miR-4735-5p, hsa-miR-6507-3p, hsa-miR-331-3p, hsa-miR-6753-5p, hsa-miR-378i, hsa-miR-4496, hsa-miR-4309, hsa-miR-548z, hsa-miR-25-3p, hsa-miR-3156-5p, hsa-miR-6788-5p, hsa-miR-877-3p, hsa-miR-1304-3p, hsa-miR-548aj-3p, hsa-miR-7-2-3p, hsa-miR-4430, hsa-miR-664a-3p,
hsa-miR-34a-3p, hsa-miR-3125, hsa-miR-3685, hsa-miR-1266-3p, hsa-miR-455-5p, hsa-miR-203b-3p, hsa-miR-1193, hsa-miR-466, hsa-miR-935, hsa-miR-873-5p, hsa-miR-3155b, hsa-miR-6513-5p, hsa-miR-649, hsa-miR-4638-5p, hsa-miR-615-3p, hsa-miR-145-5p, hsa-miR-4635, hsa-miR-193a-5p, hsa-miR-3153, hsa-miR-378a-3p, hsa-miR-6835-3p, hsa-miR-3667-3p, hsa-miR-4783-5p, hsa-miR-423-5p, hsa-miR-4729,
hsa-miR-21-5p, hsa-miR-5196-3p, hsa-miR-4717-5p, hsa-miR-4441, hsa-miR-6833-3p, hsa-miR-4672, hsa-miR-181a-5p, hsa-miR-548au-3p, hsa-miR-384, hsa-miR-4295, hsa-miR-1976, hsa-miR-642a-5p, hsa-miR-3612, hsa-miR-197-5p, hsa-miR-452-5p, hsa-miR-633, hsa-miR-6754-5p, hsa-miR-32-5p, hsa-miR-933, hsa-miR-410-5p, hsa-miR-8052, hsa-miR-3135b, hsa-miR-205-3p, hsa-miR-5089-5p, hsa-miR-655-3p,
hsa-miR-3941, hsa-miR-4645-5p, hsa-miR-511-3p, hsa-miR-376c-3p, hsa-miR-6747-3p, hsa-miR-1247-3p, hsa-miR-181b-2-3p, hsa-miR-548x-5p, hsa-miR-23b-5p, hsa-miR-650, hsa-miR-33a-5p, hsa-miR-3686, hsa-miR-6861-5p, hsa-miR-6890-3p, hsa-miR-301a-3p, hsa-miR-378d, hsa-miR-455-3p, hsa-miR-1468-5p, hsa-miR-5692a, hsa-miR-221-3p, hsa-miR-3188, hsa-miR-6881-3p, hsa-miR-6506-5p, hsa-miR-3975, hsa-miR-138-2-3p,
hsa-miR-146a-5p, hsa-miR-6823-3p, hsa-miR-497-5p, hsa-miR-4753-5p, hsa-miR-106b-5p, hsa-miR-130b-5p, hsa-miR-4252, hsa-miR-23a-3p, hsa-miR-4455, hsa-miR-3065-5p, hsa-miR-548bb-3p, hsa-miR-6516-5p, hsa-miR-3609, hsa-miR-3678-3p, hsa-miR-3134, hsa-miR-4797-5p, hsa-miR-6865-5p, hsa-miR-1200, hsa-miR-320a-3p, hsa-miR-302d-5p, hsa-miR-619-5p, hsa-miR-6894-5p, hsa-miR-1324, hsa-miR-3934-5p, hsa-miR-4438,
hsa-miR-877-5p, hsa-miR-6765-5p, hsa-miR-30e-5p, hsa-miR-508-5p, hsa-miR-571, hsa-miR-627-5p, hsa-miR-30c-2-3p, hsa-miR-96-5p, hsa-miR-365a-5p, hsa-let-7g-3p, hsa-miR-130a-3p, hsa-miR-30a-5p, hsa-miR-3159, hsa-miR-922, hsa-miR-10b-5p, hsa-miR-4763-5p, hsa-miR-4699-3p, hsa-miR-520a-3p, hsa-miR-4534, hsa-miR-5588-3p, hsa-miR-6832-5p, hsa-miR-4742-3p, hsa-miR-583, hsa-miR-4509, hsa-miR-548p,
hsa-miR-30b-5p, hsa-miR-942-5p, hsa-miR-519e-3p, hsa-miR-6892-3p, hsa-miR-6780a-5p, hsa-miR-3162-3p, hsa-miR-5693, hsa-let-7i-5p, hsa-miR-431-5p, hsa-miR-375-3p, hsa-miR-4659b-3p, hsa-miR-20b-5p, hsa-miR-198, hsa-miR-4766-5p, hsa-miR-4795-5p, hsa-miR-4325, hsa-miR-6838-5p, hsa-miR-1267, hsa-miR-296-3p, hsa-miR-136-5p, hsa-miR-298, hsa-miR-378f, hsa-miR-377-5p
